# fructose-2,6-bisphosphate 2-phosphatase activity

Organism: Dictyostelium discoideum
Source: Gene Ontology annotations
Aspect: molecular function
Evidence codes: IBA biological aspect of ancestor

Catalysis of the reaction: D-fructose 2,6-bisphosphate + H2O = D-fructose-6-phosphate + phosphate.

Genes annotated directly (2):
- DDB_G0276253 (hypothetical protein): enables, IBA
- DDB_G0282759 (hypothetical protein): enables, IBA

Identifier: GO:0004331
Parent terms: is a sugar-phosphatase activity
